# protein demalonylation

Organism: Macaca mulatta
Source: Gene Ontology annotations
Aspect: biological process
Evidence codes: ISS sequence or structural similarity

The removal of a malonyl group (CO-CH2-CO), from an amino acid residue within a protein or peptide.

Genes annotated directly (1):
- SIRT5 (sirtuin 5): involved in, ISS

Identifier: GO:0036046
Parent terms: is a protein deacylation
